# Hyperparathyroidism

Organism: Homo sapiens
Source: Enrichr library PheWeb 2019
Set type: genes mapped to variants associated with a trait
Resource: http://pheweb.sph.umich.edu/

Genes (32):
AC023469.1, ADAMTS18, AFG1L, ALCAM, ANTXR2, APBB2, ARHGAP31, ATP11A, CAMTA1, CDKN2A, CDKN2B, CTXN3, DERA, DHX35, EPHA7, FAM13C, FOXO3, GGTLC2, LRP1B, NEGR1, NKD1, NRCAM, OLIG3, PALM2AKAP2, PKIA,
PRDX6, PRKN, RAP2B, RP11-145E5.5, SIRPA, SNX3, ZRANB2
